# PMC3156870__F1

Organism: Homo sapiens
Source: Harmonizome dataset PFOCR Pathway Figure Associations 2024
Set type: pathway
Association: protein-pathway associations extracted from figures in published literature
Measurement: association by literature curation

Resistance to RAF inhibitors in melanoma (Pathway Figure Optical Character Recognition, )

Genes (7):
- AKT3 (AKT serine/threonine kinase 3)
- BMF (Bcl2 modifying factor)
- BRAF (B-Raf proto-oncogene, serine/threonine kinase)
- CCND1 (cyclin D1)
- IGF1R (insulin like growth factor 1 receptor)
- PDGFRB (platelet derived growth factor receptor beta)
- PTEN (phosphatase and tensin homolog)

Study: PMC3156870
Link: https://pfocr.wikipathways.org/figures/PMC3156870__F1.html
